# RIT1

Organism: Homo sapiens
Source: Harmonizome dataset Pathway Commons Protein-Protein Interactions
Set type: interacting protein
Association: protein-protein associations from low-throughput or high-throughput protein-protein interaction data
Measurement: association by data aggregation

Ras-like without CAAX 1. This gene encodes a member of a subfamily of Ras-related GTPases. The encoded protein is involved in regulating p38 MAPK-dependent signaling cascades related to cellular stress. This protein also cooperates with nerve growth factor to promote neuronal development and regeneration. Alternate splicing results in multiple transcript variants. [provided by RefSeq, Feb 2012] (NCBI Entrez Gene Database, 6016)

Genes (30):
AFDN, AP2A1, ASB4, BDNF, BRAF, CUL2, CUL3, CUL5, ELOB, GRB2, IFRD1, KLHL12, LRIF1, NF2, NGF, NTF3, NTF4, NTRK1, NTRK2, NTRK3, PTN, RALGDS, RGL1, RIF1, RLF,
SMAD2, SMAD3, SMURF1, SRPK2, VHL

Link: http://www.ncbi.nlm.nih.gov/gene/6016
